Organism: Rattus norvegicus
Source: miEAA, miRBase Seed family mature

microRNAs (1):
rno-miR-292-3p

microRNA set: AGUGCCG
